Organism: Rattus norvegicus
Source: Gene Ontology annotations
Aspect: biological process
Evidence codes: IBA biological aspect of ancestor; IEP expression pattern; ISO sequence orthology; ISS sequence or structural similarity; TAS traceable author statement

Genes annotated directly (4):
- Tgfb3 (transforming growth factor, beta 3): involved in, TAS PMID:12183510
- Ceacam1 (CEA cell adhesion molecule 1): involved in, ISS; ISO
- Vegfa (vascular endothelial growth factor A): acts upstream of or within, ISO
- Apold1 (apolipoprotein L domain containing 1): involved in, IEP PMID:15102925; IBA

Shown not to apply (1):
- Bmpr1a (bone morphogenetic protein receptor type 1A): involved in, ISO

Further genes annotated to more specific terms (52):
Mir181a2, Vhl, Atoh8, Rock1, Rhob, Vezf1, Jag1, S1pr3, Bmp4, Id1, Plcb1, Mrtfa, Tnf, Bmp6, Notch4, Mir150, Add1, Acvrl1, Btg1, S1pr2, Notch1, Ctnnb1, Mir200c, Foxj2, Proc,
Ikbkb, Rock2, Cdh5, Mir181a-1, Dsg2, Il1b, Etv2, Zeb1, Mir1, Mir1a-1, Cldn5, Mir126a, Mir34a, Mir99b, Dicer1, Zdhhc21, Akap11, Gdf2, Mir181b1, Mir21, Tnfrsf1a, Tmem100, Mir181b2, Vcl, F11r,
Tgfbr1, Il4

GO term: regulation of endothelial cell differentiation
Any process that modulates the frequency, rate or extent of endothelial cell differentiation.
Identifier: GO:0045601
Parent terms: is a regulation of epithelial cell differentiation
Regulates: regulates endothelial cell differentiation
Child terms with annotated genes: negative regulation of endothelial cell differentiation (14); positive regulation of endothelial cell differentiation (22); regulation of blood vessel endothelial cell differentiation (2); regulation of endothelial cell development (21)
